Organism: Homo sapiens
Source: ChEA3, ARCHS4 co-expression library
Content: the 300 genes whose expression follows the factor's most closely across public RNA-seq samples

Co-expressed genes (300):
TPM3P1 DRC7 ALS2 IL36R EN2 PKD1L1 IGFL2 IL1RAPL1 KLHL10 PBX1 IFT22 GFOD2 NKX6-1 ELFN1 PTBP1P PDPK2P SLC24A4 SOX14 GAP43 EBF3 DCAF8 STMN2 BASP1 AIRE CELF4
HPRT1 TMSB10 CTSO TUBA1C DDC DCLK2 FOXA2 CEP89 SLC6A3 AAAS ASCL1 POU3F4 CNPY1 TH OGG1 LANCL3 RPS12P10 ZNF462 TUBA1A STMN1 IFIT1B HMGB1P10 ELAVL2 CHRNA4 IGHV3-22
GNG3 PFN4 PEG10 BEX5 LMX1A NOX4 AARD KLHL1 KCNJ6 ADSL MAGI1 POU3F2 SMUG1 ZFP14 AUTS2 MARCKSL1 ADCY10 NREP SCN3A ACKR2 PPID IL23A ZC2HC1A NCAM1 GUSB
TOX2 TUBB2B ELAVL4 SV2C TMEFF1 TMEM200C OR5AL2P PGM2L1 MAPDA RUNX3 RAB3C EPHB2 KIAA0408 DACH1 MSANTD3-TMEFF1 ZNF570 LMX1B SBK1 MAPT ELAVL3 STMN4 SOBP NSG2 PKIA SLC9A4
FOXP2 MAP6 SOX1 VANGL2 PIK3C3 SEZ6L2 EPHB3 ARMC10 ZNF536 TRIM73 NCALD COL1A2 TMSB15A KIAA1549 POU3F3 DPYSL5 TCEAL5 CNIH2 HSP90AA1 SIX2 RBFOX2 DRC3 NFIX NKAIN1 SCN3B
ZNF428 MUC6 RUFY3 GPC2 H3P41 NOVA1 EPN1 ABI2 ZFHX4 CDH7 ADCY10P1 HERC2P5 PTBP1 UBE2QL1 HERC2P8 NPAS3 DCLK1 FZD3 LMO4 XKR4 SPEG TRIM67 NHLH2 KLHDC3 GTF2IP1
CCDC184 DPYSL3 GAL3ST4 FRMD4A CES4A TMEM52B UCHL1 NSG1 TENM2 CSRNP3 SEMA6C HMGN1P9 MEIS3 ZNF516 RPL9 ZNF506 CACNG7 MAP1B GINS3 PTN OR4A9P CFAP221 ZNF618 SRRM4 SERTAD4
GRIN2D ACVR2B MN1 CDH2 MT-ATP8 ST8SIA2 MTATP8P2 MYRFL KIF1B TAGLN3 GPM6A CELF5 CRMP1 TRIB2 COQ5 DYNC1I2 PCGF2 TCEAL7 SEPTIN3 PTBP2 MAP2 DMRTA2 PITX3 H3-3A USP9YP2
SMIM18 MIDN ALG13 TLR10 ZSCAN1 STOX2 CADM4 PDZRN3 GSK3B APBA1 REEP1 CHCHD3 BRSK2 PBX3 SOX9 MEX3D NEK4P3 RTN4 CCNI PDZRN4 SOX12 ANKRD23 MAGED4B TMSB15B TMCC3
XKR9 CHL1 TCAF1 COX7A2 TMEFF2 ANKRD13B SOX2 PCDH8 MEX3A LSAMP NTM INA PFKM NNAT GFRA1 SOX3 BOLA3 OFD1P2Y IRX1 ERC2 ARK2C KLF2P2 IFIT1 KPNA5 ZNF358
TCEAL2 NOVA2 WIZ ZBED3 WDR97 CSNK1E PTPRO APP GPR173 MRC2 CCT6B ZYG11B GRIA1 TIMP2 B4GALNT4 PSPN DPF1 CAMK2N1 MAST2 SYT13 ZNF503 ZFHX2 CXXC4 GBX2 COL28A1
CTNNA2 ZMIZ1 ZBTB8A SLC28A2 KIF21A TOX3 ATP9A DPYSL4 NRBP2 BEX1 BRD3 OBP2B FKRP KIF5C DRAXIN RGMB PISD TUBB2A FBLL1 ANKRD36BP1 IQCJ AGAP1 PCDH17 MLLT11 DENND5B

Transcription factor: EN1 (engrailed homeobox 1)
